Organism: Homo sapiens
Source: Human Phenotype Ontology gene annotations

Genes with this phenotype in their diseases (32):
- PMP22 (peripheral myelin protein 22): Roussy-Lévy syndrome (ORPHA:3115, occasional)
- HNRNPA2B1 (heterogeneous nuclear ribonucleoprotein A2/B1): Inclusion body myopathy with Paget disease of bone and frontotemporal dementia (ORPHA:52430, occasional)
- SPAST (spastin): Autosomal dominant spastic paraplegia type 4 (ORPHA:100985, occasional); hereditary spastic paraplegia 4 (OMIM:182601)
- FXN (frataxin): Friedreich ataxia (ORPHA:95, frequent)
- KIF5A (kinesin family member 5A): hereditary spastic paraplegia 10 (OMIM:604187)
- ATL1 (atlastin GTPase 1): hereditary spastic paraplegia 3A (OMIM:182600)
- SPG11 (SPG11 vesicle trafficking associated, spatacsin): hereditary spastic paraplegia 11 (OMIM:604360)
- ZFYVE26 (zinc finger FYVE-type containing 26): hereditary spastic paraplegia 15 (OMIM:270700)
- GFAP (glial fibrillary acidic protein): Alexander disease type II (ORPHA:363722, frequent)
- WWOX (WW domain containing oxidoreductase): Autosomal recessive cerebellar ataxia-epilepsy-intellectual disability syndrome due to WWOX deficiency (ORPHA:284282, occasional)
- HNRNPA1 (heterogeneous nuclear ribonucleoprotein A1): Inclusion body myopathy with Paget disease of bone and frontotemporal dementia (ORPHA:52430, occasional)
- REEP2 (receptor accessory protein 2): Autosomal spastic paraplegia type 72 (ORPHA:401849, frequent); hereditary spastic paraplegia 72 (OMIM:615625, occasional)
- PIK3R5 (phosphoinositide-3-kinase regulatory subunit 5): Spinocerebellar ataxia with axonal neuropathy type 2 (ORPHA:64753, occasional)
- HSPD1 (heat shock protein family D (Hsp60) member 1): hereditary spastic paraplegia 13 (OMIM:605280); Autosomal dominant spastic paraplegia type 13 (ORPHA:100994, very frequent)
- KIF1A (kinesin family member 1A): spastic paraplegia 30A, autosomal dominant (OMIM:610357)
- GBE1 (1,4-alpha-glucan branching enzyme 1): Adult polyglucosan body disease (ORPHA:206583, very frequent)
- SPG7 (SPG7 matrix AAA peptidase subunit, paraplegin): hereditary spastic paraplegia 7 (OMIM:607259)
- NIPA1 (NIPA magnesium transporter 1): hereditary spastic paraplegia 6 (OMIM:600363)
- ATXN1 (ataxin 1): spinocerebellar ataxia type 1 (OMIM:164400)
- GJC2 (gap junction protein gamma 2): Autosomal recessive spastic paraplegia type 44 (ORPHA:320401, frequent)
- ATXN2 (ataxin 2): spinocerebellar ataxia type 2 (OMIM:183090)
- COL7A1 (collagen type VII alpha 1 chain): Autosomal recessive generalized dystrophic epidermolysis bullosa, severe form (ORPHA:79408, occasional)
- ATXN3 (ataxin 3): Machado-Joseph disease (OMIM:109150)
- ABCD1 (ATP binding cassette subfamily D member 1): Adrenomyeloneuropathy (ORPHA:139399, frequent); adrenoleukodystrophy (OMIM:300100)
- MMP1 (matrix metallopeptidase 1): Autosomal recessive generalized dystrophic epidermolysis bullosa, severe form (ORPHA:79408, occasional)
- VCP (valosin containing protein): Inclusion body myopathy with Paget disease of bone and frontotemporal dementia (ORPHA:52430, occasional)
- RTN2 (reticulon 2): hereditary spastic paraplegia 12 (OMIM:604805, 11/27)
- WASHC5 (WASH complex subunit 5): hereditary spastic paraplegia 8 (OMIM:603563)
- MPZ (myelin protein zero): Roussy-Lévy syndrome (ORPHA:3115, occasional)
- AP5Z1 (adaptor related protein complex 5 subunit zeta 1): Autosomal recessive spastic paraplegia type 48 (ORPHA:306511, frequent)
- SETX (senataxin): Spinocerebellar ataxia with axonal neuropathy type 2 (ORPHA:64753, occasional)
- FMR1 (fragile X messenger ribonucleoprotein 1): Fragile X-associated tremor/ataxia syndrome (ORPHA:93256, frequent)

Phenotype: Urinary bladder sphincter dysfunction
Abnormal function of a sphincter of the urinary bladder.
Identifier: HP:0002839
Synonyms: Sphincter disturbance; Sphincter disturbances
Parent terms: is a Functional abnormality of the bladder
